# FAS2

Organism: Saccharomyces cerevisiae
Source: YeastEnrichr library PPI Hubs BioGRID 2018
Set type: interaction partners of the named gene

Genes (55):
- AIM4 (Aim4p)
- ATG8 (ubiquitin-like protein ATG8)
- BCY1 (cAMP-dependent protein kinase regulatory subunit BCY1)
- BMH1 (14-3-3 family protein BMH1)
- BMH2 (14-3-3 family protein BMH2)
- BRE5 (Bre5p)
- CBC2 (nuclear cap-binding protein subunit CBC2)
- CSE4 (centromeric DNA-binding histone H3-like protein CSE4)
- DHH1 (DExD/H-box ATP-dependent RNA helicase DHH1)
- DSN1 (MIND complex subunit DSN1)
- ECM29 (Ecm29p)
- FAS1 (tetrafunctional fatty acid synthase subunit FAS1)
- FAS2 (trifunctional fatty acid synthase subunit FAS2)
- FTR1 (high-affinity iron permease FTR1)
- HFA1 (acetyl-CoA carboxylase HFA1)
- HOG1 (mitogen-activated protein kinase HOG1)
- ISW1 (chromatin-remodeling ATPase ISW1)
- MID1 (Mid1p)
- NAB2 (mRNA-binding protein NAB2)
- NOP58 (RNA-processing protein NOP58)
- NOT3 (CCR4-NOT core subunit NOT3)
- PMP1 (proteolipid ATPase)
- PUF3 (mRNA-binding protein PUF3)
- RLP7 (Rlp7p)
- RPL16A (60S ribosomal protein uL13 RPL16A)
- RPN1 (proteasome regulatory particle base subunit RPN1)
- RPN10 (proteasome regulatory particle base subunit RPN10)
- RPN11 (proteasome regulatory particle lid subunit RPN11)
- RPT5 (proteasome regulatory particle base subunit RPT5)
- RVB1 (RuvB family ATP-dependent DNA helicase pontin)
- RVB2 (RuvB family ATP-dependent DNA helicase reptin)
- SAM50 (SAM complex subunit SAM50)
- SBP1 (Sbp1p)
- SCP160 (Scp160p)
- SET4 (Set4p)
- SGF29 (Sgf29p)
- SLM2 (phosphatidylinositol 4,5-bisphosphate-binding protein)
- SMT3 (SUMO family protein SMT3)
- SNF1 (AMP-activated serine/threonine-protein kinase catalytic subunit SNF1)
- SPT10 (Spt10p)
- SPT21 (Spt21p)
- SSB1 (Hsp70 family ATPase SSB1)
- SSB2 (Hsp70 family ATPase SSB2)
- SSE1 (adenyl-nucleotide exchange factor SSE1)
- SUP35 (translation termination factor GTPase eRF3)
- TMA108 (Tma108p)
- TMA46 (translation machinery-associated protein TMA46)
- TOM1 (E3 ubiquitin-protein ligase TOM1)
- UBC
- UBP3 (mRNA-binding ubiquitin-specific protease UBP3)
- UBR1 (E3 ubiquitin-protein ligase UBR1)
- UFO1 (SCF ubiquitin ligase complex subunit UFO1)
- URN1 (Urn1p)
- YCF1 (ATP-binding cassette glutathione S-conjugate transporter YCF1)
- YMR099C (glucose-6-phosphate 1-epimerase)
